Organism: Homo sapiens
Source: Harmonizome dataset GO Biological Process Annotations 2025
Set type: biological process
Association: gene-biological process associations from curated gene annotations
Measurement: association by literature curation

Genes (7):
ANGPTL3, ANGPTL4, APOA2, APOC1, APOC3, PLIN5, RGS2

Set: negative regulation of lipase activity
Any process that decreases the frequency, rate or extent of lipase activity, the hydrolysis of a lipid or phospholipid. (Gene Ontology, GO_0060192)
Link: http://amigo.geneontology.org/amigo/term/GO:0060192
